# S Phase

Organism: Homo sapiens
Source: miEAA, miRPathDB Reactome mature

microRNAs (47):
hsa-miR-196a-5p hsa-miR-6798-5p hsa-miR-184 hsa-miR-99a-5p hsa-miR-449a hsa-miR-3605-3p hsa-miR-192-5p hsa-miR-92a-3p hsa-miR-6765-5p hsa-miR-29a-3p hsa-miR-34a-5p hsa-miR-451a hsa-miR-4649-5p hsa-miR-130b-3p hsa-miR-515-3p hsa-miR-212-3p hsa-miR-206 hsa-miR-95-3p hsa-miR-503-5p hsa-miR-24-3p hsa-miR-4295 hsa-miR-519e-3p hsa-miR-5092 hsa-miR-615-3p hsa-miR-208b-3p
hsa-miR-423-3p hsa-miR-215-5p hsa-miR-148a-3p hsa-miR-324-5p hsa-miR-544b hsa-let-7b-5p hsa-miR-145-3p hsa-miR-744-5p hsa-miR-4524b-5p hsa-miR-4524a-5p hsa-miR-208a-3p hsa-miR-34c-5p hsa-miR-186-5p hsa-miR-365a-3p hsa-miR-98-3p hsa-miR-6729-5p hsa-miR-653-5p hsa-miR-193b-3p hsa-let-7a-3p hsa-miR-1199-3p hsa-miR-651-3p hsa-miR-100-5p
